GO term: positive regulation of cytoskeleton organization
Species: Mus musculus
Database: Gene Ontology annotations
Description: Any process that activates or increases the frequency, rate or extent of the formation, arrangement of constituent parts, or disassembly of cytoskeletal structures.
Identifier: GO:0051495
Synonyms: positive regulation of cytoskeleton organisation; up regulation of cytoskeleton organization; up-regulation of cytoskeleton organization; upregulation of cytoskeleton organization
Parent terms: is a positive regulation of organelle organization; is a regulation of cytoskeleton organization
Regulates: positively regulates cytoskeleton organization
Child terms with annotated genes: positive regulation of actin filament depolymerization (13); positive regulation of actin filament polymerization (56); positive regulation of intermediate filament depolymerization (1); positive regulation of microtubule polymerization or depolymerization (40); positive regulation of actin filament bundle assembly (70); positive regulation of centriole replication (11); positive regulation of actin nucleation (14); positive regulation of sarcomere organization (6); positive regulation of spindle assembly (8)
Aspect: biological process
Evidence codes: IEA electronic annotation; IMP mutant phenotype; ISO sequence orthology; ISS sequence or structural similarity

Genes annotated directly (6):
- Add3 (adducin 3): involved in, ISO; IEA
- Evl (Ena-vasodilator stimulated phosphoprotein): involved in, IEA
- Katnbl1 (katanin p80 subunit B like 1): involved in, ISS; IEA; ISO
- P2rx7 (purinergic receptor P2X, ligand-gated ion channel, 7): involved in, ISO
- Pfdn2 (prefoldin 2): involved in, IEA; ISO
- Plxna3 (plexin A3): involved in, IMP PMID:19717441

Further genes annotated to more specific terms (196):
Abi2, Abl1, Actn2, Actr3, Akap9, Alox15, Ankrd53, Apc, Apoa1, Arf6, Arhgef10, Arhgef10l, Arhgef15, Arhgef5, Arl2, Arpc2, Aurkb, Bag4, Baiap2, Baiap2l1, Baiap2l2, Bin1, Bmp10, Braf, Brk1,
Carmil1, Carmil2, Cav1, Cav3, Ccdc15, Ccdc88a, Ccl11, Ccl21a, Ccl21b, Ccl24, Ccl26, Ccn2, Cd47, Cdc42, Cdc42ep1, Cdc42ep2, Cdc42ep3, Cdc42ep4, Cdc42ep5, Cdk5rap2, Cdkn1b, Cep120, Cep295, Cfl1, Cfl2,
Ckap5, Clip1, Cpap, Cracd, Csf3, Cttn, Cx3cl1, Cyfip1, Dctn1, Dlg1, Drg1, Dstn, Dync1h1, Edn1, Ep300, Epha1, F2rl1, Fchsd1, Fchsd2, Fer, Fermt2, Fes, Fhod1, Fhod3, Flna,
Fmn1, Gda, Git1, Gm14137, Gpr65, Gpsm2, Grb2, Gsn, Hspa1a, Hspa1b, Htr1a, Icam1, Id1, Itgb1bp1, Katnb1, Kirrel1, Kiss1r, Lima1, Limch1, Limk1, Lmod1, Lmod2, Lpar1, Magel2, Map1b,
Map3k1, Mapk15, Mapk8, Mapre1, Mapt, Mecp2, Met, Mlst8, Mrtfa, Mtor, Mtss1, Mylk3, Myo1c, Myoc, Nav3, Nck1, Nck2, Nckap1, Nckap1l, Nes, Nf2, Nox4, Nphs1, Nrp1, Numa1,
Nup62, Pak1, Pde4dip, Pdlim4, Pdxp, Pfn1, Pfn2, Pfn3, Pfn5, Plek, Plk4, Poc1b, Ppm1e, Ppm1f, Ppp1r35, Prkce, Prkcq, Prkd1, Prox1, Psrc1, Ptk2b, Pxn, Pycard, Rac1, Rapgef3,
Rgcc, Rhoa, Rhoc, Rictor, Rock2, Rps3, S100a10, Sass6, Scin, Sdc4, Sema5a, Serpinf2, Sh3pxd2b, Ska1, Slain1, Slain2, Smad3, Snx9, Sorbs3, Spag5, Spast, Stil, Stmn2, Swap70, Synpo,
Synpo2, Synpo2l, Tac1, Tacr1, Tesk1, Tgfb3, Tgfbr1, Togaram1, Tpm1, Trim27, Trpv4, Tsc1, Vasp, Vil1, Vps4b, Wasf1, Wasf2, Wasf3, Wdr1, Whamm, Wnt4
